# ATP:ADP adenylyltransferase activity

Organism: Gallus gallus
Source: Gene Ontology annotations
Aspect: molecular function
Evidence codes: IBA biological aspect of ancestor; IEA electronic annotation

Catalysis of the reaction: ADP + ATP = phosphate + P(1),P(4)-bis(5'-adenosyl)tetraphosphate.

Genes annotated directly (1):
- CHST4 (carbohydrate sulfotransferase 4): enables, IBA; IEA

Identifier: GO:0003877
Parent terms: is a adenylyltransferase activity
